# gyrate atrophy

Organism: Rattus norvegicus
Source: Rat Genome Database disease ontology annotations
Evidence codes: ISO sequence orthology; ISS sequence or structural similarity

Progressive, autosomal recessive, diffuse atrophy of the choroid, pigment epithelium, and sensory retina that begins in childhood.

Genes annotated directly (3):
- Oat (ornithine aminotransferase): ISO from CTD; ISO from OMIM; ISO from ClinVar PMID:10617919; 2 more
- Slc7a2 (solute carrier family 7 member 2): ISO from ClinVar PMID:25741868
- Rims1 (regulating synaptic membrane exocytosis 1): ISO from ClinVar PMID:16199547

Identifier: DOID:1415
Synonyms: GACR; gyrate atrophy of choroid and retina; Gyrate Atrophy of Choroid and Retina with Pyridoxine-Responsive Ornithinemia; gyrate atrophy of the choroid and/or retina; Gyrate Atrophy of the Choroid and Retina; gyrate atrophy of the retina
Parent terms: is a choroid disease; is a Hereditary Eye Diseases
